Curated Gene Ontology annotations of one organism
Evidence codes: IDA direct assay

sulfur oxidation (biological process, GO:0019417)
- soxA (L-cysteine S-thiosulfotransferase subunit SoxA): involved in, IDA PMID:11863431

electron transfer activity (molecular function, GO:0009055)
- soxA: enables, IDA PMID:11863431

heme binding (molecular function, GO:0020037)
- soxA: enables, IDA PMID:11863431; enables, IDA PMID:9692944

iron ion binding (molecular function, GO:0005506)
- soxA: enables, IDA PMID:11863431; enables, IDA PMID:9692944

oxidoreductase activity (molecular function, GO:0016491)
- soxA: enables, IDA PMID:11863431

oxidoreductase activity, acting on a sulfur group of donors, cytochrome as acceptor (molecular function, GO:0016669)
- soxA: enables, IDA PMID:11863431

thiosulfate-cyanide sulfurtransferase activity (molecular function, GO:0004792)
- soxA: enables, IDA PMID:9692944

periplasmic space (cellular component, GO:0042597)
- soxA: located in, IDA PMID:11863431

Organism: Chlorobaculum thiosulfatiphilum
